microRNA set: SGK494
Species: Homo sapiens
Database: miEAA, NPInter mature

microRNAs (14):
- hsa-miR-188-3p
- hsa-miR-218-1-3p
- hsa-miR-25-3p
- hsa-miR-302d-3p
- hsa-miR-3184-3p
- hsa-miR-329-3p
- hsa-miR-331-3p
- hsa-miR-370-3p
- hsa-miR-372-3p
- hsa-miR-379-3p
- hsa-miR-423-5p
- hsa-miR-6866-3p
- hsa-miR-6893-3p
- hsa-miR-92b-3p
